Transcription factor: ALX4 (ALX homeobox 4)
Species: Homo sapiens
Database: ChEA3 tissue library, fibroblast
Content: genes co-expressed with the factor in samples of this tissue

Co-expressed genes (300):
KRT38, RP5-908D6.1, MKX, FBLN1, SEMA3B, L1CAM, MEGF6, MRC2, EFHD1, COL16A1, CPXM2, CD34, EVA1B, ADAM33, KRT34, TNS3, ARRDC4, AC004231.7, COLEC12, DAAM2, PRAG1, SYPL2, HOXA11, ADGRA2, ROBO2,
CDC42EP5, GPSM1, SIM1, CCDC188, IGFBP4, DMPK, COL1A2, PEAR1, LZTS2, KRT19, CTIF, LY6E, REPIN1, ZC3H7B, KIF1C, LOXL2, WNT5A, MINK1, FHL1, MASP1, CNTNAP1, ARHGEF25, CPZ, CNOT12, PTPRU,
KRT33B, GAPDHP38, AGRN, LAMB2, TPCN1, CHD3, ASS1, COL1A1, GAS1, SPEG, SH3PXD2A, CTSZ, NXN, CYBA, SLC38A11, AKAP17A, AHRR, TSHZ1, PLXND1, MYO1C, SLC34A3, TLE5, SH3GLB2, OXTR, PTPA,
IGFBP1, OR7E115P, PTK7, KANK2, MAN2B1, CIRBP, TEAD3, RNPEPL1, CCDC71L, MEIS3, RNF150, OSBPL5, COL8A2, PWWP3B, HOXA13, LRP5, CAVIN1, CD99L2, TBC1D9B, DCLK2, MTCL1, DAB2IP, SRC, CSPG4, TRIP6,
SORBS3, KRT43P, GIPC1, MTSS2, TTC7A, FLNA, GHDC, CTDSP1, OLFML2A, COL11A1, TSPAN9, MEGF8, RSPO4, ITM2C, SLC38A10, PCOLCE, GOLGA8A, ANAPC2, FKBP10, OBSL1, DCHS1, MAPK11, USP20, ATXN7L2, OPLAH,
WDTC1, PLXNB2, PDE8B, NHERF2, AEBP1, TMEM240, RAB11FIP3, SH2B1, PPP1R9B, EMILIN1, FOXO4, NUMA1, TNS2, CROCC2, CUL7, STX5, DENND2B, PKD1, CITED2, FKBP8, ADRA1D, ARHGAP23, COL15A1, MUC5AC, HDAC5,
PRR5, MIB2, PNPLA6, PSG4, UBXN6, TBKBP1, COL12A1, EHBP1L1, CENPB, RNF224, NFATC4, SSBP4, COL5A2, EEF2, SREBF1, PRSS12, MLLT6, SPATA20, SAMD5, THBS1, MLLT1, STIM1, COL7A1, SPATC1, LRP1,
LENG8, KLHL29, RING1, GRIA1, MAN2C1, FGG, RAI1, GPC1, ZNF282, SLC6A6, CUL9, ARHGEF40, STRA6, SNRNP70, PTMS, PPDPFL, PPP6R2, ZSWIM9, SBSPON, KIFC2, CLEC11A, PLCD3, PFKL, ZNF598, ADCY6,
IMPDH1P4, OR11H6, RP11-1H8.6, RP4-560B9.5, ARL2BPP3, OR2L6P, OR52E1, RP1-37N7.5, INS, RP11-498M14.1, MTCO1P35, IGLV4-69, IGKV1D-43, XPO6P1, ARHGEF17, LAMA2, DNAJB2, SYDE1, SLC2A4RG, GCG, MNMIP1, PIP5K1C, OR2A4, CTD-2228K2.1, FZD2,
GPR176, NUCB1, DEF6, TINAGL1, SLC6A9, LHX9, RXRB, NOP53, GKN2, AC009263.2, SUMO2P13, EXTL3, MOGS, ARID5A, FBXL7, HDAC7, LTBP3, SBNO2, TNK2, ZNF865, C10orf105, RP11-514P8.6, EBF4, RUSF1, ATP5F1AP7,
SEPTIN5, MYO18A, P3H3, CTLA4, RABL6, USF2, AP2A2, APP, TMEM259, AC002310.10, FZR1, C1RL, RPL28, CD81, PTPRM, MGAT1, KRT32, EML3, COL5A1, GNB2, KCNIP3, BAHCC1, CYS1, CACNA1C, PKD1P1,
CSNK1G2, CORO1B, ARAP1, PBX2, RRBP1, STK11, CAPN8, C15orf62, ABHD17A, JDP2, ZIC1, FOLH1B, CYP2D8P, EVI5L, RP4-798A17.5, PHC2, RP5-837J1.1, SERTM1, KHNYN, RP11-632C17__A.1, INPPL1, FARP1, TMEM129, BCAR1, REXO1L6P
